GO term: positive regulation of defense response to virus by host
Species: Drosophila melanogaster
Database: Gene Ontology annotations
Description: Any host process that results in the promotion of antiviral immune response mechanisms, thereby limiting viral replication.
Identifier: GO:0002230
Synonyms: positive regulation of antiviral response by host; up regulation of antiviral response by host; up-regulation of antiviral response by host; upregulation of antiviral response by host
Parent terms: is a regulation of defense response to virus by host
Aspect: biological process
Evidence codes: IMP mutant phenotype

Genes annotated directly (12):
- key (kenny): involved in, IMP PMID:19763182
- Dcr-2 (Dicer-2): involved in, IMP PMID:19763182
- Mt2 (Methyltransferase 2): involved in, IMP PMID:23370384
- Fadd (Fas-associated death domain): involved in, IMP PMID:19763182
- Nup98-96 (Nucleoporin 98-96kD): involved in, IMP PMID:25197089
- Stat92E (Signal-transducer and activator of transcription protein at 92E): involved in, IMP PMID:19763182
- Rel (Relish): involved in, IMP PMID:19763182
- imd (immune deficiency): involved in, IMP PMID:19763182
- Tab2 (TAK1-associated binding protein 2): involved in, IMP PMID:19763182
- Dredd (Death related ced-3/Nedd2-like caspase): involved in, IMP PMID:19763182
- IKKbeta (I-kappaB kinase beta): involved in, IMP PMID:19763182
- Cdk9 (Cyclin-dependent kinase 9): involved in, IMP PMID:25197089
